Organism: Homo sapiens
Source: Harmonizome dataset Rummagene Transcription Factor Associations 2026
Set type: transcription factor
Association: gene-transcription factor associations from automated text-mining of biomedical literature
Measurement: association by text-mining

Genes (77):
- RIMS4 (regulating synaptic membrane exocytosis 4)
- ELOVL2 (ELOVL fatty acid elongase 2)
- ADCY9 (adenylate cyclase 9)
- EGR3 (early growth response 3)
- MAT1A (methionine adenosyltransferase 1A)
- SEPTIN5 (septin 5)
- FCMR (Fc mu receptor)
- ADORA1 (adenosine A1 receptor)
- CARD10 (caspase recruitment domain family member 10)
- GRIK3 (glutamate ionotropic receptor kainate type subunit 3)
- GPR68 (G protein-coupled receptor 68)
- NPY1R (neuropeptide Y receptor Y1)
- SLC7A5 (solute carrier family 7 member 5)
- C5AR2 (complement C5a receptor 2)
- MYBL1 (MYB proto-oncogene like 1)
- NOD2 (nucleotide binding oligomerization domain containing 2)
- GAS6 (growth arrest specific 6)
- PDZK1 (PDZ domain containing 1)
- SPOCD1 (SPOC domain containing 1)
- SEMA3G (semaphorin 3G)
- AMZ1 (archaelysin family metallopeptidase 1)
- HOMER3 (homer scaffold protein 3)
- MGP (matrix Gla protein)
- FHL2 (four and a half LIM domains 2)
- SEC14L2 (SEC14 like lipid binding 2)
- SYNE3 (spectrin repeat containing nuclear envelope family member 3)
- HDAC11 (histone deacetylase 11)
- CELSR2 (cadherin EGF LAG seven-pass G-type receptor 2)
- NKAIN1 (sodium/potassium transporting ATPase interacting 1)
- CA12 (carbonic anhydrase 12)
- TPRG1 (tumor protein p63 regulated 1)
- UBE2S (ubiquitin conjugating enzyme E2 S)
- PDLIM3 (PDZ and LIM domain 3)
- ADRA2A (adrenoceptor alpha 2A)
- TUBB2B (tubulin beta 2B class IIb)
- NTN1 (netrin 1)
- RAB37 (RAB37, member RAS oncogene family)
- KCNK6 (potassium two pore domain channel subfamily K member 6)
- KNSTRN (kinetochore localized astrin (SPAG5) binding protein)
- PLIN5 (perilipin 5)
- CA8 (carbonic anhydrase 8 (inactive))
- RERG (RAS like estrogen regulated growth inhibitor)
- TMEM52 (transmembrane protein 52)
- CISH (cytokine inducible SH2 containing protein)
- PPM1E (protein phosphatase, Mg2+/Mn2+ dependent 1E)
- PRSS23 (serine protease 23)
- NPY5R (neuropeptide Y receptor Y5)
- SOX3 (SRY-box transcription factor 3)
- ARHGEF28 (Rho guanine nucleotide exchange factor 28)
- RBM24 (RNA binding motif protein 24)
- OSGIN1 (oxidative stress induced growth inhibitor 1)
- TRIM47 (tripartite motif containing 47)
- SIAH2 (siah E3 ubiquitin protein ligase 2)
- ADK (adenosine kinase)
- NCS1 (neuronal calcium sensor 1)
- RAPGEFL1 (Rap guanine nucleotide exchange factor like 1)
- ADA (adenosine deaminase)
- BFSP2 (beaded filament structural protein 2)
- IGFBP4 (insulin like growth factor binding protein 4)
- NBL1 (NBL1, DAN family BMP antagonist)
- KLF10 (KLF transcription factor 10)
- CCDC74B (coiled-coil domain containing 74B)
- RAB31 (RAB31, member RAS oncogene family)
- PNPLA3 (patatin like domain 3, 1-acylglycerol-3-phosphate O-acyltransferase)
- PPP2R2C (protein phosphatase 2 regulatory subunit Bgamma)
- NEIL2 (nei like DNA glycosylase 2)
- SGK3 (serum/glucocorticoid regulated kinase family member 3)
- GREB1 (growth regulating estrogen receptor binding 1)
- SGK1 (serum/glucocorticoid regulated kinase 1)
- SLC47A1 (solute carrier family 47 member 1)
- SLITRK4 (SLIT and NTRK like family member 4)
- NXPH3 (neurexophilin 3)
- PMAIP1 (phorbol-12-myristate-13-acetate-induced protein 1)
- TMEM229B (transmembrane protein 229B)
- AREG (amphiregulin)
- PGR (progesterone receptor)
- ARTN (artemin)

Gene set: PMC11244912-media-3.xlsx-Sheet2-ESR1_mutation_E2_Co-UP_ESR1
Study: PMC11244912
